Organism: Danio rerio
Source: Alliance of Genome Resources disease annotations
Evidence codes: IEA electronic annotation

Associated genes (2):
- bmpr2a (bone morphogenetic protein receptor type 2a): implicated via orthology, IEA based on BMPR2 (Hsa)
- bmpr2b (bone morphogenetic protein receptor type 2b): implicated via orthology, IEA based on BMPR2 (Hsa)

Disease: pulmonary venoocclusive disease 1
A pulmonary venoocclusive disease that has material basis in heterozygous mutation in the BMPR2 gene on chromosome 2q33.
Identifier: DOID:0081268
Synonyms: pulmonary veno-occlusive disease 1; pulmonary venoocclusive disease 1, autosomal dominant; PVOD1
Parent terms: is a autosomal dominant disease; is a pulmonary venoocclusive disease
